microRNA set: FBXO38
Species: Homo sapiens
Database: miEAA, miRTarBase mature

microRNAs (1):
hsa-miR-125b-5p
